NKX2-8 (NK2 homeobox 8)
Homo sapiens, ChEA3 tissue library, hematopoietic

Content: genes co-expressed with the factor in samples of this tissue

Co-expressed genes (300):
GJB3 PTHLH TNS4 LAMC2 S100A14 PKP1 KRT14 SAA1 KRT6A KRT6B SFN SERPINB5 KRT17 KRT5 LAMB3 FGFBP1 KRT7 LCE3D ITGB4 SAA2-SAA4 KRT19 TRIM29 S100A2 SLC8A2 ITGB6
ADGRF4 NLRP3P1 SERPINB3 COL17A1 C1orf116 LAMA3 CKMT1A SNAI2 S100A7 CBLC EGFR CLDN1 CKMT1B ALDH1A3 SPRR1B RSPO4 PERP DSP FAT2 RAB25 TFAP2A ANXA8 BNC1 F3 CH507-42P11.2
SH2D5 ANXA8L1 KLF5 CDH3 EPHA2 IL1A AC234582.1 KRT6C MET TACSTD2 SEMA3F PMEPA1 C1QL1 PLCH2 FHOD3 SACK1H GJB5 SDC4 KRT16P5 RP1-203C2.2 GRB7 RP11-5P18.3 IGFL1 MST1R AC015818.6
GJB2 OR6C66P OR8C1P RP5-884C9.3 BCL9L RP11-479G22.7 KRTAP4-12 KRT18P50 OR2N1P RP11-421B23.2 SCNN1A C19orf33 LCE3E NIPAL4 RP1-20N18.10 ITGA3 KCNS1 PERM1 OR5H4P AC011155.1 RP11-411G2.1 RP11-348H3.5 OR11K1P ITGA6 LIN28AP2
AF277315.13 IFNWP2 CDS1 ANK3 SDC1 COL8A1 TGFA DDR1 GJD2 OR8Q1P SOX15 SBSN RHOD PCDH1 RP5-1024G6.9 NCALD HNRNPCL3 KAT7 RP6-60B16.1 RP11-129I12.3 TENT5B RP11-813N20.2 SACK1B LAMA5 CEP170B
DCD FBXO2 OR10AC1 LAD1 RPS26P2 CAV1 ERRFI1 IRF6 IRX2 PPM1K RP11-456N14.6 HEPACAM ATRX OR2AP1 SPRR3 CLDN7 ARHGEF16 COL4A6 RP11-481L19.2 SEZ6 ARHGEF34P ZBTB45P2 CNOT12 RP11-804M7.2 PLCE1
CRCT1 AHNAK2 UCN2 RP11-420H19.3 TGM1 AC016717.1 PPP1R14C GPM6A DSC3 SIX3 PTPRF DNAJB5 SLC7A5 GCK BTBD7P1 KLK14 CALML3 RP11-283C24.2 PPL SPRR1A CLDN34 RP11-983G14.2 PKP3 RP11-757F18.3 CAMSAP2
LPAR4 FGF8 CLCA2 NAGS ITPR3 EPAS1 RP11-548K12.11 SEPTIN10 AC079767.3 HAS3 YBX2 AC131056.6 COL7A1 LGALS7 DAB2IP S100A7P3 HNRNPA1P54 CDKN2A CXCL14 CCK OR13C8 MRGPRX4 NTF4 ARHGEF5 OSMR
NECTIN1 CAV2 DLGAP5P1 RP11-1223D19.6 KIAA1217 EYA1 AC009413.2 OR4S2 AC087499.4 TSPY22P RPSAP48 OVOL1 CADM3 BTG4P1 TMEM54 B3GNTL1P1 MOCS1P1 SLC60A2P1 FAM90A21P UNC93A RP11-715L17.1 AC003958.6 PORCN TRIM60P5Y PHLDA2
BAG3 HRCT1 MARCKSL1P2 EFNB1 RP11-237P21.1 CDC42EP1 CTA-369K23.1 BICC1 DPRXP7 AC007967.2 FAM184B HOXC11 MYO10 MYO1B COX6CP4 ITGA2 RP11-449J3.3 BTBD9 TMEM132C RAPH1 MTCO3P30 SLITRK4 ZNG1C KRT16P6 KRTAP25-1
ENTPD2 ZNHIT1 RPL7AP73 AJUBA EMX1 GABBR2 MAL2 RP4-569D19.5 NEUROD1 RP11-93O17.2 VSTM2L EIF4A1P1 RPS23P8 IVL RNASE7 IRX2-DT IL20RB RPS26P30 KIF1C DNASE1 SPINK5 DBN1 FSTL3 RPS19P1 FOSL1
GPX3 RGS16 PFN3 OR2H5P CNNM2 FLNB TINAGL1 TGFBI EFEMP1 SMTN OR5BA1P RPL36AP43 SHOX SOX11 EPS8L2 SPEM1 FERMT1 ANLN CD164L2 SOX9 HSPB1 NEUROD2 PLEKHN1 RP11-295P22.4 CAMSAP3
